# Von Willebrand's disease

Organism: Homo sapiens
Source: Enrichr library Jensen DISEASES
Set type: genes associated with a disease
Resource: http://diseases.jensenlab.org/

Genes (18):
GP1BA, F7, STXBP5, DUSP28, TC2N, NONO, SSB, STIMATE, ATAT1, F11, F9, ITGA2B, VWF, F8, F2, GP6, F3, WDTC1
